# Prox1 (prospero homeobox 1)

Organism: Mus musculus
Source: DoRothEA
Confidence scale: A (highest, curated) to E (lowest, predicted from motifs or co-expression)

Confidence C, negative mode of regulation (2):
Nr5a2, Cyp7a1

Confidence C, positive mode of regulation (25):
Abcb1a, Abcb1b, Add3, Afap1l2, Arhgap42, Arhgef2, Atp1a1, Dnm2, Fzd10, Grin2b, Igf1r, Mapkapk3, Nedd4l, Nrp2, Osbpl10, Pcyt1a, Plcb4, Plekha7, Sap30bp, Sema3a, Septin9, Sox13, Spred2, Tns3, Zfp608
